# Impaired toileting ability

Organism: Homo sapiens
Source: Human Phenotype Ontology gene annotations

This term applies to an individual who requires help transferring to the toilet, cleaning self or who uses bedpan or commode.

Genes with this phenotype in their diseases (4):
- PIGF (phosphatidylinositol glycan anchor biosynthesis class F): onychodystrophy, osteodystrophy, impaired intellectual development, and seizures syndrome (OMIM:619356, 1/2)
- RNU4-2 (RNA, U4 small nuclear 2): neurodevelopmental disorder with hypotonia, brain anomalies, distinctive facies, and absent language (OMIM:620851, 10/11)
- AHDC1 (AT-hook DNA binding motif containing 1): AHDC1-related intellectual disability - obstructive sleep apnea - mild dysmorphism syndrome (OMIM:615829, 1/1)
- DPYSL5 (dihydropyrimidinase like 5): Ritscher-Schinzel syndrome 4 (OMIM:619435, 8/8)

Identifier: HP:0031061
Parent terms: is a Impairment of activities of daily living
